# FER (FER tyrosine kinase)

Organism: Homo sapiens
Source: KEA3, The Kinase Library library
Content: substrates predicted from peptide-array kinase motifs

Predicted substrates (77):
- SF3B2 (splicing factor 3b subunit 2)
- ARHGEF15 (Rho guanine nucleotide exchange factor 15)
- LY6G6F (lymphocyte antigen 6 family member G6F)
- TWF1 (twinfilin actin binding protein 1)
- GCSAM (germinal center associated signaling and motility)
- RABGAP1L (RAB GTPase activating protein 1 like)
- ARAP3 (ArfGAP with RhoGAP domain, ankyrin repeat and PH domain 3)
- ANTXR1 (ANTXR cell adhesion molecule 1)
- LSM14B (LSM family member 14B)
- LILRB1 (leukocyte immunoglobulin like receptor B1)
- PTPRJ (protein tyrosine phosphatase receptor type J)
- TIMM44 (translocase of inner mitochondrial membrane 44)
- ZCCHC3 (zinc finger CCHC-type containing 3)
- MAP3K3 (mitogen-activated protein kinase kinase kinase 3)
- VSTM4 (V-set and transmembrane domain containing 4)
- LRP6 (LDL receptor related protein 6)
- SCARF1 (scavenger receptor class F member 1)
- HAVCR2 (hepatitis A virus cellular receptor 2)
- DDX41 (DEAD-box helicase 41)
- SNCB (synuclein beta)
- MS4A2 (membrane spanning 4-domains A2)
- SON (SON DNA and RNA binding protein)
- MX2 (MX dynamin like GTPase 2)
- NCK1 (NCK adaptor protein 1)
- TOM1L1 (target of myb1 like 1 membrane trafficking protein)
- DAPP1 (dual adaptor of phosphotyrosine and 3-phosphoinositides 1)
- NKRF (NFKB repressing factor)
- RET (ret proto-oncogene)
- ARHGEF1 (Rho guanine nucleotide exchange factor 1)
- CYP19A1 (cytochrome P450 family 19 subfamily A member 1)
- U2SURP (U2 snRNP associated SURP domain containing)
- PLEC (plectin)
- TWF2 (twinfilin actin binding protein 2)
- COPB2 (coat protein complex I subunit beta 2)
- AFDN (afadin, adherens junction formation factor)
- PTPRH (protein tyrosine phosphatase receptor type H)
- PTPRB (protein tyrosine phosphatase receptor type B)
- BAG3 (BAG cochaperone 3)
- INPPL1 (inositol polyphosphate phosphatase like 1)
- SKAP1 (src kinase associated phosphoprotein 1)
- CKS1B (CDC28 protein kinase regulatory subunit 1B)
- IKZF3 (IKAROS family zinc finger 3)
- DPH6 (diphthamine biosynthesis 6)
- FYB2 (FYN binding protein 2)
- SIGLEC10 (sialic acid binding Ig like lectin 10)
- PDCD4 (programmed cell death 4)
- GIT1 (GIT ArfGAP 1)
- PAG1 (phosphoprotein membrane anchor with glycosphingolipid microdomains 1)
- CD300A (CD300a molecule)
- AFAP1 (actin filament associated protein 1)
- FCRL3 (Fc receptor like 3)
- NDFIP2 (Nedd4 family interacting protein 2)
- GCSAML (germinal center associated signaling and motility like)
- CD33 (CD33 molecule)
- PLXDC2 (plexin domain containing 2)
- TEX2 (testis expressed 2)
- TIAM1 (TIAM Rac1 associated GEF 1)
- VAV1 (vav guanine nucleotide exchange factor 1)
- ARHGEF2 (Rho/Rac guanine nucleotide exchange factor 2)
- PKP4 (plakophilin 4)
- ARRDC3 (arrestin domain containing 3)
- CD79A (CD79a molecule)
- CHERP (calcium homeostasis endoplasmic reticulum protein)
- SKAP2 (src kinase associated phosphoprotein 2)
- RPS6KB2 (ribosomal protein S6 kinase B2)
- DAB1 (DAB adaptor protein 1)
- ERBB3 (erb-b2 receptor tyrosine kinase 3)
- ANKS1A (ankyrin repeat and sterile alpha motif domain containing 1A)
- HCCS (holocytochrome c synthase)
- THEMIS2 (thymocyte selection associated family member 2)
- LCK (LCK proto-oncogene, Src family tyrosine kinase)
- DOK3 (docking protein 3)
- MFAP1 (microfibril associated protein 1)
- FERMT3 (FERM domain containing kindlin 3)
- VAV3 (vav guanine nucleotide exchange factor 3)
- F5 (coagulation factor V)
- VPS28 (VPS28 subunit of ESCRT-I)
